Organism: Mus musculus
Source: Alliance of Genome Resources curated wild-type expression
Aspect: anatomical structure

Genes expressed here (1):
- Ep300 (E1A binding protein p300): (TS22, immunohistochemistry) PMID:19272189

Structure: interventricular septum membranous part
Identifier: EMAPA:18246
Parent terms: part of interventricular septum
